Organism: Homo sapiens
Source: Enrichr library GO Molecular Function 2026
Set type: genes annotated to a Gene Ontology molecular function
Resource: http://www.geneontology.org/

Genes (21):
- NME4 (NME/NM23 nucleoside diphosphate kinase 4)
- NOL9 (nucleolar protein 9)
- NME5 (NME/NM23 family member 5)
- AK7 (adenylate kinase 7)
- CMPK1 (cytidine/uridine monophosphate kinase 1)
- AK1 (adenylate kinase 1)
- CMPK2 (cytidine/uridine monophosphate kinase 2)
- AK5 (adenylate kinase 5)
- CLP1 (cleavage factor polyribonucleotide kinase subunit 1)
- AK6 (adenylate kinase 6)
- AK4 (adenylate kinase 4)
- AK9 (adenylate kinase 9)
- TK2 (thymidine kinase 2)
- NME1 (NME/NM23 nucleoside diphosphate kinase 1)
- NME7 (NME/NM23 family member 7)
- NT5C2 (5'-nucleotidase, cytosolic II)
- NME2 (NME/NM23 nucleoside diphosphate kinase 2)
- AK8 (adenylate kinase 8)
- AK3 (adenylate kinase 3)
- NME3 (NME/NM23 nucleoside diphosphate kinase 3)
- NME6 (NME/NM23 nucleoside diphosphate kinase 6)

Gene list: Nucleobase-containing Compound Kinase Activity (GO:0019205)
